Compound: Benzimidazol-2-thiol
Species: Homo sapiens
Database: Probes & Drugs

Targets (10):
- PPO1: biochemical pActivity 6.58
- ALDH1A1 (aldehyde dehydrogenase 1 family member A1): biochemical pActivity 4.95
- HSD17B10 (hydroxysteroid 17-beta dehydrogenase 10): biochemical pActivity 4.4
- PPO3: biochemical pActivity 6.58
- MAPT (microtubule associated protein tau): biochemical pActivity 5.05
- PPO4: biochemical pActivity 6.58
- AMPC: biochemical pActivity 4.9
- PSMB8 (proteasome 20S subunit beta 8): covalent
- PPO2: biochemical pActivity 6.58
- CYP3A4 (cytochrome P450 family 3 subfamily A member 4): biochemical pActivity 5.0
